nucleotide-excision repair, preincision complex assembly
Dictyostelium discoideum, Gene Ontology annotations

The aggregation, arrangement and bonding together of proteins on DNA to form the multiprotein complex involved in damage recognition, DNA helix unwinding, and endonucleolytic cleavage at the site of DNA damage. This assembly occurs before the phosphodiester backbone of the damaged strand is cleaved 3' and 5' of the site of DNA damage.

Identifier: GO:0006294
Synonyms: nucleotide-excision repair, preincision complex formation
Parent terms: is a protein-DNA complex assembly; part of nucleotide-excision repair
Aspect: biological process
Evidence codes: IBA biological aspect of ancestor

Genes annotated directly (1):
- gtf2h5 (transcription initiation factor IIH5): involved in, IBA
